Organism: Homo sapiens
Source: miEAA, miRWalk Diseases mature

microRNAs (1):
hsa-miR-126-3p

microRNA set: Cystic Fibrosis
